Disease: Hermansky-Pudlak syndrome 5
Species: Danio rerio
Database: Alliance of Genome Resources disease annotations
Description: A Hermansky-Pudlak syndrome that has material basis in homozygous mutation in the HPS5 gene on chromosome 11p14.
Identifier: DOID:0060543
Synonyms: HPS5; HPS5-RELATED CONDITION; HPS5-RELATED DISORDERS
Parent terms: is a Hermansky-Pudlak syndrome
Evidence codes: IEA electronic annotation

Associated genes (1):
- hps5 (HPS5 biogenesis of lysosomal organelles complex 2 subunit 2): implicated via orthology, IEA based on HPS5 (Hsa), Hps5 (Mmu)
